# MP_ABNORMAL_CD4_POSITIVE_NK_T_CELL_NUMBER

Organism: Mus musculus
Source: MSigDB 2026.2.Mm, Mammalian Phenotype Ontology

anomaly in the number of CD4-positive NK T cells

Members (24):
Arhgef1, Tmem150b, Fyn, Gpr83, Hcfc2, Psmb11, Xrcc5, Clpp, Mettl6, Pdia6, Prss54, Cd38, Sik3, Gmds, Pdgfra, Ubd, Cog6, Fnip1, Ppp3cb, Hhat, Pax5, Spred1, Tppp3, Cxcr2

Exact source: MP:0013518
